GO term: oxidoreductase activity, acting on a sulfur group of donors, quinone or similar compound as acceptor
Species: Pseudomonas aeruginosa PAO1
Database: Gene Ontology annotations
Description: Catalysis of an oxidation-reduction (redox) reaction in which a sulfur-containing group acts as a hydrogen or electron donor and reduces quinone or a related compound.
Identifier: GO:0016672
Synonyms: oxidoreductase activity, acting on sulphur group of donors, quinone or similar compound as acceptor
Parent terms: is a oxidoreductase activity, acting on a sulfur group of donors
Child terms with annotated genes: sulfide:quinone oxidoreductase activity (1)
Aspect: molecular function
Evidence codes: IBA biological aspect of ancestor; IEA electronic annotation

Genes annotated directly (3):
- PA2345 (hypothetical protein): enables, IEA
- PA2610 (hypothetical protein): enables, IBA
- PA4692 (sulfite oxidase subunit YedY): enables, IEA
